Organism: Homo sapiens
Source: Enrichr library DepMap CRISPR GeneDependency CellLines 2023
Set type: genes whose CRISPR knockout reduces the fitness of a cancer cell line
Resource: https://depmap.org/

Genes (310):
TAPT1, COX11, NFU1, AARS2, ANXA8L1, SHLD2, DPY30, SORT1, WDTC1, CSF1, STN1, IMMT, BARD1, IDH3A, BIRC6, YPEL1, SLC39A10, HIBADH, AQP7, MRPS27, GOLGA6B, NIPBL, H1-10, SIX1, DIPK1A,
HK2, ERBB3, TWF1, BPNT1, PSMG1, REV3L, EEIG2, KCNC4, ATXN7L2, NRBF2, UBA5, RPUSD3, DEFB129, AGPAT2, UGCG, MRPL44, PRRC2A, TFAP4, SLC25A5, NFATC2IP, SP1, CCDC87, SIGLEC11, H3C4, OR5B3,
TRIM45, YME1L1, VPS4A, SETDB1, GNAQ, MT2A, CD2BP2, TEFM, GPAT2, NXT1, CFAP276, VOPP1, KCNJ9, CSH2, PITRM1, MRPS26, GLRX3, ZNF768, STRIP1, COX6C, MTRF1L, GCN1, FBXL6, MICOS13, SLC16A4,
SSX5, UQCRQ, TEKT2, SLC7A1, HOXC4, SMS, CORO6, UBA6, MICOS10, RANBP1, ATP5ME, ST6GAL2, RRP36, PPA2, ANO1, WDR73, TADA2A, MRPL9, KLHL11, WNT2B, EPOP, TAFAZZIN, CLPB, SLC25A10, KLF5,
HOXD11, PARS2, UBE2V1, METTL15, SCYL1, CACNB3, IMPDH2, CBX1, COX5B, OR9G1, NME2, KRTAP4-3, TENT4B, SLC33A1, GNAO1, C1QTNF1, C17orf58, FNDC7, HEATR3, DNAJA1, PARL, PSRC1, UXS1, MARCHF5, ZNF143,
KRT33A, GSTM5, PGLS, C2orf68, CKS2, POC1A, WARS2, MPV17L2, SETD2, USE1, AIFM1, OR6C6, NOA1, BRMS1, BMF, MMP17, RHOC, UQCR11, NFE2L3, LCMT2, CCDC51, TAF13, SLC6A17, OVGP1, MT1F,
LUC7L2, ZNF658, TSC22D2, REXO2, CS, COA5, UFM1, GSTM4, TIMM17A, ALX3, PC, UBR5, PTK2, TRIM9, ERAL1, SOWAHC, SIKE1, SLC35B2, HECTD1, NOTCH2, MIMS1, METTL17, TEN1, H4C3, APH1A,
PRDM10, CAPRIN1, ADAT3, TAF1D, HTRA2, H2AC8, PABIR1, NDUFA8, MRPS31, SGCE, KRAS, FADD, DUXA, THAP7, C1QBP, ZFC3H1, RNF168, RAB8A, ABHD2, PTBP1, PDCD6IP, VTI1B, XYLT2, ARF6, MIX23,
RELA, CDC25A, TSEN34, MBTPS2, HIGD2A, DDA1, FOXO3, CCDC12, ISYNA1, TRIM43, STX4, TMEM167A, USP32, ACD, CPAMD8, ERBB2, COXFA4, RCC1L, ZNF468, ABHD15, COXFA4L2, TSFM, AURKAIP1, TMEM97, CIAO2A,
MYBPHL, FOXO3B, CYB561D1, IGSF3, TIMM8A, PPM1J, OLFML3, CWF19L1, NISCH, ENDOG, TAF5L, HSPA13, TMEM242, PRKRIP1, RARS2, CD101, NAF1, HSD17B12, MYEOV, PRKACA, H3C7, L3HYPDH, ATP23, TXNRD1, NPEPPS,
CEP131, DNAJB11, TCERG1, CROCC, OR4N2, H2AC25, SGPP1, NSMCE1, TEX14, SSH2, RBM10, SINHCAF, SDCBP, B4GALT3, PIK3CA, CNOT9, SAP130, ATP5MC1, SLC2A1, NDUFA13, SELENOW, CTNND1, PBX2, CPOX, SYPL2,
EIF3L, UQCC3, PDE12, MRPL50, PRCC, MZT2A, CAD, LAMTOR4, PCGF5, H2BC26, LLPH, CDK6, CASQ2, PIK3R4, LST1, HAO2, H1-2, NFE2L2, MKRN1, CLCC1, MRPL58, SOX2, GMNN, MRPL17, KCNA10,
RABL2A, HOXC10, PPP6C, ADSS1, TP63, MAFG, PRR7, XXYLT1, NCKAP1, HSD3B1

Gene set: TE-6
